GO term: glutathione synthase activity
Species: Saccharomyces cerevisiae S288C
Database: Gene Ontology annotations
Description: Catalysis of the reaction: L-gamma-glutamyl-L-cysteine + ATP + glycine = ADP + glutathione + 2 H+ + phosphate.
Identifier: GO:0004363
Parent terms: is a acid-amino acid ligase activity; is a non-ribosomal peptide synthetase activity
Aspect: molecular function
Evidence codes: IBA biological aspect of ancestor; IDA direct assay; IEA electronic annotation; RCA reviewed computational analysis

Genes annotated directly (1):
- GSH2 (glutathione synthase): enables, IDA PMID:9512666; IEA; IBA; RCA (part of glutathione biosynthetic process; occurs in cytosol; has input ATP; has input L-gamma-glutamyl-L-cysteine; has input glycine zwitterion); 1 more
